# bladder

Organism: Homo sapiens
Source: TISSUES (Jensen lab), knowledge channel; confidence from 1 to 5
Aspect: BrendaTissueOBO

A membranous sac in animals that serves as the receptacle of a liquid or contains gas.

Genes annotated directly: confidence 4, UniProtKB-RC (241):
AASDHPPT ACOT4 ACTR6 AGA AGK AKR1B1 ALDH1L1 ALG13 ALKBH6 ANO10 APOO ARF4 ARHGAP21 ARL1 ATP1A4 ATP5F1C B3GNT2 BCL2L15 BLCAP C18orf54 CA2 CALM1 CALM2 CALM3 CCDC90B
CCKAR CCL2 CCNH CDC73 CDK7 CELA3B CENPK CENPL CEP57L1 CETN2 CFH CHMP5 CLDN1 CLEC2B CLEC7A CLIC3 CLN6 COMMD10 COPZ1 CRP CRTC2 CTRC CUZD1 DAPK3 DAPP1
DDX51 DEPDC4 DGUOK DNAJA3 DPM1 DPY30 DRC8 DUT DYNC2LI1 EEF1E1 EIF4E2 ELF3 ELF5 ELK1 ELMO1 EMC2 EMSY ERCC8 ETV6 F8WBD0_HUMAN FABP4 FAS FBP1 FCHO2 FDFT1
FGL1 FKBP9 FRK FRYL FTL FXYD3 GCA GGCT GHITM GJB3 GLRX GLRX3 GMFB GMNN GNS GPATCH1 GPR87 GPX2 GSTP1 GSTT1 H3BMM0_HUMAN HACD3 HADHB HARS2 HECTD1
HECTD4 HOGA1 HSD17B11 HSD17B7 HSH2D HUS1 IDI1 IL18 IMPA1 ING3 KRABD5 KRR1 KRT23 LDHB LIPT1 LXN LYPD3 LYRM2 MAP2K6 MARK3 MBD5 MBIP MED7 MLF1 MLH1
MOB4 MON1B MPHOSPH6 MPV17L MRPL48 MUC5AC MUC5B NDUFB5 NDUFS4 NFYB NIPBL NME5 NME7 NRF1 NSA2 NSL1 NUP42 NUP62 OLA1 OSTC P2RX1 P3H4 PARVG PDCD10 PDGFRL
PIN4 PLA2G1B PLAAT4 PLEKHG3 PMS1 PNPT1 POLD4 POLR1F POPDC2 PPM1B PPP6C PRDX1 PSCA PSMA3 PSMA4 PSMA7 PSMB7 PSMC6 PTGES3 PTK6 PUS7 RALGAPA2 RBM41 RDH11 RFK
RGS2 RNF13 RNF135 RSL24D1 RSRC1 S100A11 SDCBP SDR42E1 SECTM1 SERPINA3 SESTD1 SH3YL1 SLC17A4 SLC35G1 SLC39A1 SLC7A1 SNAPC5 SNRPA1 SNU13 SORBS2 SP100 SPG11 SPTLC3 SRD5A1 SSX4
SSX4B STK32A SYNCRIP SZT2 TBC1D16 TBC1D31 TCIM TGDS TGS1 THYN1 TIMM17A TIMM8A TLE2 TMCC1 TMEM138 TMEM14A TMEM14B TMEM183A TMEM87A TNFAIP8 U2SURP UBE2V2 UBE2W UFC1 UPK1B
UPK2 UPK3A UQCR10 UQCRB UTP11 VAMP3 VAMP4 VEGFC VTA1 WAC WSCD2 ZMYM5 ZNF410 ZNF566 ZNF670 ZNF7

Identifier: BTO:0000123
Parent terms: is a viscus
Child terms with annotated genes: gall bladder (10); urinary bladder (231)
